Disease: primary pigmented nodular adrenocortical disease 3
Species: Rattus norvegicus
Database: Alliance of Genome Resources disease annotations
Description: A primary pigmented nodular adrenocortical disease that has material basis in heterozygous mutation in the PDE8B gene on chromosome 5q13.3.
Identifier: DOID:0070548
Synonyms: adrenal Cushing syndrome, due to PPNAD3; PPNAD3
Parent terms: is a primary pigmented nodular adrenocortical disease
Evidence codes: IEA electronic annotation

Associated genes (1):
- Pde8b (phosphodiesterase 8B): implicated via orthology, IEA based on PDE8B (Hsa)
